Organism: Homo sapiens
Source: Harmonizome dataset GO Cellular Component Annotations 2015
Set type: cellular component

Genes (30):
UTP14A, IMP4, RPS7, FBL, DCAF13, NOP56, UTP6, NOC4L, UTP15, UTP14C, WDR46, UTP11, UTP20, RRP9, NOP14, MPHOSPH10, UTP18, UTP23, NOP58, WDR3, TBL3, NGDN, WDR36, UTP25, UTP3,
NOL6, FCF1, IMP3, KRR1, HEATR1

Set: small-subunit processome
A large ribonucleoprotein complex that is an early preribosomal complex. In S. cerevisiae, it has a size of 80S and consists of the 35S pre-rRNA, early-associating ribosomal proteins most of which are part of the small ribosomal subunit, the U3 snoRNA and associated proteins. (Gene Ontology, GO_0032040)
Link: http://amigo.geneontology.org/amigo/term/GO:0032040
